Kinase: ERBB2 (erb-b2 receptor tyrosine kinase 2)
Organism: Homo sapiens
Source: KEA3, prePPI library
Content: binding partners predicted by PrePPI

Interacting proteins (1778):
SDCBP, SIGLEC15, PDZD7, DICER1, STK24, EFNB1, SOCS3, DYRK2, SIK2, AMHR2, CX3CL1, DDR2, DSCAM, EGR3, SPP2, IL6R, OPHN1, PPARGC1B, FOXC2, ASAP3, YBX3, STK31, CUL5, LAMB1, EPHA10,
MAP4K4, CACNB2, FCER1A, XYLT1, HTR2B, CHUK, IL16, PRKAR1B, LAX1, ZNF280C, SLIT1, CEBPB, MUC4, ALK, GIP, HES1, OPRD1, NFKBIZ, EDN1, TAF1, AEBP1, NOTCH2, LCK, MOG, ANKS6,
PRKCH, PTPRG, BAG3, BCAR3, ANKRD50, CHEK1, TGFA, TRIB3, KALRN, SBK1, ASB18, SOCS5, PHB1, PRKAA2, MPZL2, MPP7, SKAP1, FGF9, PDCD1LG2, THRA, STK38, NR1H3, GLCE, CDC7, PIM1,
OSM, BCAM, CNKSR3, GIT2, SIRT1, PHKG2, PTPN13, PRDM2, PSMD2, EBI3, INHA, LGI4, SHROOM3, HOXA2, ZC3H8, NKX2-6, FARP1, NTN1, CXADR, NENF, NAALADL2, RPS6KB1, SOCS2, NECTIN1, UNC13D,
IL10, GRK6, MAP2K5, IGF2R, CHRNA7, ANKRD36B, CSNK1G2, ACVR2B, MUL1, TRIO, PCDHB9, MAP4K2, BAIAP2L1, LSR, CCNE1, ZDHHC13, PCDHB10, BCOR, MYOD1, ASB6, INSRR, BCL3, CASP3, SH3PXD2B, TYRO3,
GNA11, CNR2, VASP, DNAJA3, ZAP70, RELN, PROP1, ANKRD16, PTPRT, UNC5A, HBEGF, CUL1, ERRFI1, DGKI, NUAK2, EPHB2, TNFRSF11A, MUSK, CNR1, BANK1, CDON, CDK10, AMH, STK36, SYK,
IRAK3, ANG, RXRA, SHC2, PRKDC, AP2B1, KIR2DL1, LMTK1, PRKCD, CD8B, TNK1, DYRK3, CSNK1G1, ZEB1, ULK4, SPINK5, CDK12, PHKG1, SEC61A1, LTC4S, SPINT1, NECTIN4, OLIG2, NUMBL, FGF2,
AANAT, GNB3, EFNA1, COL4A4, PI4KB, CYTIP, SLITRK1, CD80, TLR3, EPHA1, CSF1R, PTPRF, NHERF1, PPP2CA, OTP, ZFYVE9, ARRDC1, HDAC9, LIG4, IGHV3-23, ARHGAP4, MAP4K1, JAK2, SIK3, VEGFC,
NEK11, CD3E, MPZL3, IL13RA1, IL1A, PDZD8, CD48, LCP2, PARP1, AGAP7P, LEPR, TJP3, UHMK1, NR5A1, PDGFRA, FOXJ1, GNB1, APC, DAB2, ANKRD54, HSPA4, SH3BP2, CSNK2A3, PTDSS1, ARHGEF7,
DHCR7, HNRNPH2, FRMPD1, ROR2, MIB2, HOMER1, NKX2-3, RGL3, CLDN1, SPATA13, SPTBN4, SOCS6, SH3BP4, SFTPD, RARB, MEMO1, ARHGEF40, SEMA3B, DNER, PRSS2, TSC1, APPL1, INSR, ROR1, PRKACA,
GIPR, CBL, CADM1, DAPK1, CRK, PTPRK, HES3, TLR2, EPHB6, TNFRSF11B, CAMK4, ANKRD37, PRAG1, BSN, INS, UBR2, PIK3R1, SLC25A3, AGAP3, PPP1R12C, UACA, FGR, MAP3K14, TNS2, HSD11B2,
FLT1, TRAF5, SOX30, PLA2G10, VSTM4, ZEB2, CD8A, MUCL1, EFNA2, ANKRD20A1, CRKL, LRRK1, ACTA1, RAI14, TEC, ITGB3, HDAC3, CSF1, NOG, CDC42EP1, CCND1, POU3F1, CNKSR1, ARHGEF16, EGF,
F3, HSPD1, TIGIT, COL14A1, CSNK2A1, MAP3K12, HDAC4, UNC45B, CELSR1, PCDHB6, KSR1, LMTK3, BMP2, ANKRD24, NRXN1, STAP1, ANKRD33B, VAX1, PPP1R9B, GSTM3, FSTL3, DVL3, SCGB1A1, SP1, HIPK2,
SOD1, GAK, GRAP2, HSH2D, PLEKHG4B, PLD2, SOX10, PICK1, PHLDA3, HRAS, YWHAE, NR2F2, TAB2, ALCAM, HOXA3, ANXA2, FOXA1, GRAP, PPP2CB, RUNX3, SPHK1, LPAR6, IGLC7, GNPAT, COL5A2,
PPARG, CTLA4, ITPR3, CAMK2B, ARHGEF10, RIPK1, FBXW11, ABI1, RANBP2, SIRPG, CHRNB2, STK17B, SMAD3, FXYD1, NKX3-1, CTNND1, FOXE3, FARP2, GAPDH, PRKCA, RARG, ARHGEF37, MAP2K3, EIF2B5, CLIP3,
LIN7A, XPO1, CYTH3, DMPK, CST3, SOCS1, SNTB2, ARHGEF17, CCKBR, YWHAZ, DBH, EPHB4, GABPB1, TRAF6, LAMB2, STK16, FES, CD28, INPPL1, IGLL5, NUMB, BMPR2, CASP7, KAZALD1, CD200R1,
EGR2, TACR1, ZBTB32, JUP, DNAJB8, ILDR1, NKX2-8, HPSE, IGFBP5, PRDM14, ITK, ATP6AP1, RASA1, FGFR2, SLIT3, BCL11A, PLXNA3, PAK3, DNM2, SNCA, AARSD1, GSK3A, ENG, ACAP2, MINK1,
CLCN6, CDK2, MYO16, CLK4, VSIR, RECK, MCC, DLG4, FYN, GRB14, TUFM, GNA13, MAP3K2, PDCD10, VDR, BCL6, CLPTM1, CDK18, GPANK1, NOX4, MEOX2, MAPK8IP1, SRMS, MKNK2, SOX6,
NECTIN3, RPS6, NHERF4, IL6ST, EPAS1, APOE, PHF23, LTK, LAMA5, FGFR1, ANKRD63, TRAF4, ITGA4, F2R, ALX4, SOX5, CAPN1, YY1, TCF3, PRDX2, SERPINI1, TBK1, PTPRZ1, ITPKB, ITCH,
MYH6, GSN, ARHGAP29, CHN1, CDKN2C, SERPINF1, FGD4, PIK3C2G, RAB29, GRK2, SHB, CAPN5, HSP90AB1, KRIT1, RIPK2, ILK, TOR1AIP1, PDGFA, ESPNL, DRD2, FZD7, ECM2, VWC2, ACP3, PXDN,
MAPKAPK3, TLR4, DOK6, CADM4, GNA12, LINGO1, THRSP, ASB4, PDLIM4, MAP2K1, SOX2, OXT, PLEKHA2, PINK1, NRAS, PRAM1, MAGI1, NEK2, MED1, TAOK3, WASL, SH3BGRL3, ANKRD34B, INPP5D, PCBP2,
ARAF, ARHGEF10L, IKBKE, CD2, IRF4, PKM, CSRP3, MAPK8, GJA10, BTK, RYK, TCEAL2, PEBP1, ITGA5, STIP1, PKDREJ, FN1, NOTCH4, GCM1, CLNK, GRIN2B, DVL2, COL8A2, GNB2, EEA1,
DLG3, PSKH1, TEX14, TGFBR2, PTPRN, CD5, FGFR4, THBD, TNPO1, MYLK3, MYL11, NOTCH3, CD79A, NMBR, MAP3K6, KRAS, SEMA3F, MAPK13, KITLG, PF4, ANKRD30B, MAP4K3, ASAP1, ARHGEF11, DNMBP,
CAMKK2, STK40, TRAF7, ARHGEF39, VRK2, ASB10, PDIK1L, STK32B, CDK8, RAF1, MYO18A, NOS2, RBBP4, UNC5C, AGAP6, LIN7B, TRIM28, NODAL, ESRRA, MEN1, PTPN3, ANKMY1, ACE, XRCC4, NME2,
SBF2, DUSP7, PPP1R13B, MAP3K4, KLK5, FER, GRIP1, CASP10, NFKBIA, EIF2AK2, ARHGAP26, MAPK1, FLNA, GCM2, OBSL1, TBCK, ABL1, YES1, CCND3, MICB, CDK5R1, BRCA2, MAPK3, IGFBP7, SCN8A,
CD44, TNNI3K, MAP1B, PYGO2, PKD1, HDAC6, MAP3K11, TNK2, ARHGEF12, MAPK12, RPS6KA2, IGKV3-11, LMTK2, FOXN1, STRADB, FOXO3, IRS2, PTPRA, PLEKHG2, BMP7, SNCAIP, DTX1, KDM6B, ASB8, ANKEF1,
HCK, PLCG2, MAPKAPK2, ARHGEF26, RCOR1, PKDCC, LEF1, FANK1, CD200R1L, BTLA, LYPD3, BCL2, ANKIB1, TIMM21, CHD7, HSP90AA1, NCK1, GIT1, PRKACB, TRBC2, STK25, ABR, SORBS3, SLC5A3, SYNJ1,
NFKB1, NOS1, TJP2, SH2D5, P4HA1, PAG1, TOB2, ROCK2, MAPK10, IGKV3-20, CD4, MAP2K2, SMG1, PTPRB, UBE3A, MGST1, PLEKHG5, PPP3CA, ANKRD10, FRS3, IRS1, ASCL2, ONECUT2, LNX2, RGL2,
SPRED2, AGAP2, P2RY4, BTG1, CYLC2, HOXB13, PPP1R13L, NECTIN2, PSAP, ASAP2, VTN, TCAP, BIRC7, SFRP1, MAX, PLCE1, MYH11, SEMA5A, FOXA3, PRSS8, RB1, MCF2L, LATS2, ARHGEF28, SFN,
PRKX, NGF, ERN2, GABPB2, MMP14, GFRA3, TXN2, SURF4, SOX11, PAX1, FEM1A, TAX1BP3, VEGFB, GRHL3, HDAC5, PLK1, IL7, NTF3, CD3D, TBX3, SHC1, GDF10, XDH, B2M, PAK6,
PPP1R27, CXCR4, CDKN2B, TREM2, AKT2, PKN1, GRB2, SDC1, TGFB3, BTRC, SHROOM4, TBR1, SLA2, PRL, TXNIP, DLX5, IL2RA, DYRK1B, SRPX2, PRKACG, CDC42BPG, PSMD9, IGF1R, PDLIM5, NRBP1,
TTN, FAF1, EPHA4, EPHA5, NBN, CCNB2, TIAM1, RFXANK, MID1, SOX9, STK11, PDGFB, KDR, NF2, ADGRB1, IL31RA, STK26, TGFB2, MAP3K9, PCDHB11, MAGIX, TONSL, EPS8, IL7R, ERBIN,
STAB1, TOB1, AMOT, CAMTA2, MAP2K6, CCNY, EIF2AK1, CARD9, BDNF, APBB3, ESPN, ANKS1B, GAB2, CD226, SIX4, CCL11, KLK8, DMD, NCOR2, TCF7L2, CDK6, FUT8, GPA33, SCN1B, L1CAM,
CD47, AGT, PATJ, LHX1, FRAS1, BRCA1, CD74, FOXO1, PTPRO, SEMA6A, AFDN, CD9, CACNB4, KLK6, ABL2, NRDC, TBX20, ANKRD9, LIMK1, DLG1, FLT4, MYOF, NTRK3, NGEF, PITX1,
PIK3R2, TBX5, MELK, DBN1, ACIN1, PC, SH2D2A, TP53BP2, INHBB, EGFR, DSCAML1, CD7, RNASEL, SP3, DLX2, MARK1, JAG1, RNF10, MC4R, VAV1, LIN7C, VTCN1, PILRB, MTCH1, TNFRSF1A,
CCDC180, GRN, PTPRC, DGKZ, CDK9, GRK1, PAK5, APP, VAV3, MIB1, MAST2, NEK8, PTPRJ, AGAP5, MAPK9, MTPN, OXTR, ESR1, CASP1, PTCH1, AGER, IARS1, INHBA, ARHGAP1, CUL3,
ANKRD36C, STAT3, ARHGEF38, CDC42BPB, MBNL3, PI4KA, NKX2-5, CSK, PLEK, ECT2, SLAMF7, PRDM6, DCLK1, JAG2, MET, PLA2G1B, DUSP8, PPARGC1A, ALS2, APBA1, VWA1, HNF4A, DEAF1, NUDT12, RPS6KA6,
FSHB, QKI, IL10RB, ARHGEF18, PLP1, PIN1, NF1, FRMPD4, RABGAP1, BTC, NCOA3, DDR1, AGAP1, CLDN11, SH2D1A, CAMK1, IHH, MACROH2A1, IGSF8, JUNB, TLX2, SOCS7, GORASP1, EIF2B4, MARK3,
SMO, FRS2, PRKAA1, AGGF1, ITGB4, PLCG1, PRKD3, VSIG4, EZR, TGFB1, ULBP1, HOXA5, CLTC, SPEG, SH2D3C, HLA-DOA, SUPT6H, ULK2, THBS1, PCDHB14, THY1, TTBK1, CYP7B1, UTP18, ARFGEF3,
BCL2L1, MOSPD3, TYK2, KPNB1, RTN4, YWHAB, IGKV2D-28, PHB2, ACVRL1, CDKL1, ABTB1, RCAN1, TRIB1, PTGER3, CDK13, ERBB4, TNS3, ARHGAP5, DLL3, ARX, TRPV4, NLK, BSX, DVL1, MYH9,
SRPK1, BCORL1, CLK3, IBTK, STK4, PTPN22, ICOSLG, IL2, GSK3B, NEO1, RBCK1, PTPRE, GIPC1, SPN, IGLV3-27, MAP3K10, PIM2, MAGED1, NEDD4, HOXA1, ITSN1, ANKRD11, DLX1, NCAN, IRF1,
CAMP, FOXP3, GJD2, TAF4, GPR55, IL15, PTPN1, IL4R, CLK2, VGLL2, IRX5, IQGAP1, JMJD6, HSP90B1, DYRK1A, PTK2, TESK2, TEK, GLRA2, BARX2, PCDHB3, SOX4, NFKBIB, LMNA, CDK11B,
CD86, AHNAK, TRIB2, CELSR2, MRTFB, RC3H1, ANKMY2, HDLBP, RPS6KA3, MALT1, LYN, RASGRP4, ACAP1, MAP3K13, PIK3C2A, SKIL, HECTD1, STX19, ANKRD34A, NAB1, SMAD7, NFAM1, EIF2AK3, C2CD3, PRKCQ,
MAST1, AGRN, PGR, RBPMS, CLN3, CACNA1S, TBX18, SOS2, STK32C, TBX2, NEK9, COL4A2, ONECUT1, NRG1, CDK16, ANKAR, IGKV4-1, RAC1, SERPINA3, SVIL, MAP3K20, ELF1, RABL6, LGR4, MADD,
PBRM1, VAPB, ASZ1, TNIK, CCNT1, ARHGEF19, IFNAR1, VRK1, VCAM1, RAPGEF6, AR, CTNNA2, CHRNB1, ACVR1B, CHRNA1, DAB1, EPHB3, SH3BGRL, IRX4, BAIAP2, SEMA4F, RTKN, TAOK2, ITSN2, PSMC3IP,
PCDHB13, L3MBTL1, BAAT, LMX1B, PDCD1, NKX6-1, IL27RA, LILRB1, CDC37, MAG, TFG, PATZ1, GP6, MATK, ITGA6, PROCR, STK35, PRKCI, RAD50, HOXD9, BCL11B, BARD1, ATP1A1, SEMA3C, IGFBP3,
GAL3ST1, MICA, CASK, RGS3, PTPN2, MST1R, STAT6, GNAI2, WNK4, PRKAR2A, SPTA1, DOK2, TREML1, STRADA, ZFHX3, BLNK, PLK4, FLT3, UBASH3B, PLXNB1, SLIT2, MAPK8IP2, BRD1, HCAR1, VEGFA,
LIMK2, CAMK2G, MYRF, ARHGEF5, LMCD1, VRK3, SART1, GHR, CD8B2, MTOR, PLXNA1, RAG1, HCLS1, ABRA, ATM, HNF1A, SQSTM1, PIK3R3, GRK5, CAMK2A, DSP, ADNP, MBNL1, GMPR2, DOK3,
ADORA2A, CD63, GNAQ, EPB41L5, WNT16, ELF3, GDNF, SGK3, IFNG, NTN3, RPS6KA4, DBNL, ZIC3, RPS6KL1, ECSIT, ROBO1, AGAP4, HAPLN2, LRPPRC, AIDA, MAP4K5, PTGS2, KANK4, HACD3, EHMT1,
MOS, CD82, SH3RF1, MYLK2, RREB1, IL17F, CRTAM, TRPA1, MAVS, LGALS1, CD2AP, GATA2, CLK1, EFNA5, NEURL1, PCGF2, NISCH, ATAD3A, RPS6KB2, USP2, RHOBTB2, LNX1, PRKAB1, DOK1, DUSP3,
GAS1, NHEJ1, PTPRS, NAT2, ASB7, S100A16, ACAP3, CC2D1A, NEK6, FGFR3, MAPK11, PRKCE, TNFSF14, RTN4RL1, MAP3K3, LPAR1, ELF5, DOK5, PDPK1, PXK, TTK, NEU2, CEBPA, PDLIM1, LAG3,
ACVR1C, BCR, SKI, CD40LG, SH2B3, STMN3, NME1, IL26, VAPA, ANXA6, CDKN2D, YWHAQ, CDH1, RASEF, CILK1, INVS, SHH, CAD, RPGRIP1L, BMPR1B, MNX1, SEMA4C, PAK2, COL26A1, KATNB1,
PTPN12, NGFR, WNK2, ANKZF1, ANKRD2, MYCBP2, LRRK2, EPHA2, HOXC13, EP300, PTEN, YWHAH, TFRC, PCDHB16, UNC5B, TP53, PLXND1, CAMK1D, SNX27, CARD11, WWC1, YWHAG, DTWD2, TGFBR1, AXIN2,
ULBP3, PCSK5, DIPK2A, TJP1, HIPK1, VAV2, CDH2, CDH13, SGSM3, KCND2, TXK, PAX7, NFKB2, GBX2, CNTN2, HOXB1, EPHA6, LATS1, EPO, HFE, EPHA7, ANKRD52, TRAPPC4, ROS1, POLD2,
CAV1, MASP1, HOXB9, ATP2A2, NOBOX, DRD3, CDK1, IRS4, ANKRD34C, NUDCD3, RASGRF2, SATB1, CTSK, PKMYT1, FOXO4, MAPK7, EPS8L2, FKBP4, ATXN1, PLS3, EPS15, AGAP11, AKT1, ARHGAP32, MYC,
WNT10A, EMILIN1, TNFSF11, MAP2K4, MLF1, PMP22, SCRIB, TNFAIP2, CSNK1E, NOTCH1, SNTB1, PDGFRB, ADAMTS1, WDR77, LPAR2, SPRED1, IKBKB, TRGV3, SLC3A2, SCN2A, HLA-A, PDLIM3, PCDHB4, CCNA2, MAP2K7,
FGD5, ANKS4B, IGSF3, TNKS2, EPHB1, ANKRD35, RTN4RL2, NTRK2, DNAI2, HOXB2, HDAC7, PDLIM7, FOS, SH2D1B, ADRB2, PAK1, FRK, IL12B, PDPK2P, PKP2, NAB2, ZDHHC17, PRX, TSPAN12, GNAS,
SIK1, DLL4, CDK4, HSPA5, IRAK4, HLX, CXCL10, TBC1D31, CCNB1, VNN1, POTEE, MAPK14, CACYBP, BCAR1, TANC2, LHX4, ACVR2A, ERBB3, STYK1, PAWR, UBASH3A, FASLG, HOXD13, GLI3, GUCY2D,
LASP1, ANKK1, FGF7, BLK, SYNJ2BP, KIT, A2M, RET, NREP, USH1G, ADGRB2, APOA1, KIF5C, CCDC88A, CISH, XRCC1, RIN2, POTEF, VHL, TP63, MAP3K8, EFNB3, TGFBR3, BOC, TNFRSF19,
APBA3, FCGRT, SRI, ANKRD13A, JAML, GATA4, AURKA, ULK3, TRAV8-4, ROCK1, IGKV5-2, PLXNB2, ANKS3, RELA, NFASC, CNTN4, DNAJC10, ARRB2, NPHP1, POMK, IRAK2, RUNX1, KRT13, PML, GLRA1,
MAPK15, BUB1B, KLF1, SRC, FKBP5, NFKBID, NKX2-1, ALPK3, PTPRU, SCYL3, GH1, PRKD2, STK38L, SIX1, PSD, ASCL1, CSNK1D, DNAJA2, PIK3C2B, BSG, NRCAM, IL20RB, SSR1, BMP4, CDKN2A,
VCAN, ULK1, DHH, TREML2, SIPA1L3, FCMR, PCLO, CANT1, PROK1, DAPK3, SNTA1, NTN4, CDKN1A, CD274, CDKL5, SOX8, RIN1, PROC, SHC3, NPR1, RHOA, ERN1, RPS2, PLEKHG3, AXIN1,
PPARD, ASB1, BARX1, POLR1B, PKNOX1, IL13RA2, WAS, MLLT1, PRKCZ, AMIGO1, BRAF, PRKCB, IL20RA, CDK7, JAM3, MYL2, CDK20, STAT5B, CFLAR, USF2, NCK2, COG7, UTRN, ADAM17, LHX5,
IGKV1-16, CCNG1, CHRNB4, MAP3K5, SH2B2, NRG3, SOS1, GHSR, STUB1, CD27, FOXL2, B4GALT1, PTK2B, CRIP3, PRKG2, ANKS1A, MAPK8IP3, CAT, FGF1, PKIB, ANKRD17, DOK4, POTEM, MAP3K7, TIE1,
IL12A, ARRB1, PDZD2, TRIM24, PTPRM, ANKRD13B, GJC3, PHOX2A, ESR2, DUSP16, ANKRD65, GLI2, STKLD1, RARA, PLA2G2A, ABTB2, CCL2, TLN1, ERMP1, DNAJB6, ANKRD31, TBCE, MMS19, SFRP4, MAP3K21,
CHRNA4, NCAM1, ATP2A3, CD276, NCOR1, PLEKHA1, NUDC, NTRK1, NHERF2, CBLB, CCND2, CASP8, PCDHB2, PROZ, PARD6B, PPP2R1A, MXRA8, DLX6, APBB1, GNB4, CANX, CYP17A1, OSBPL1A, STAT5A, ALDH2,
TARBP2, CTNNB1, MMP12, HIPK3, ZNF24, PAK4, MAPK6, TANC1, CBX4, EDA2R, TNFRSF14, HAPLN1, FGFRL1, GRB7, SCN2B, KIF26A, MERTK, CAMKK1, SH2D3A, OTUD7B, CDK5, MIF, SCN1A, MARK2, DAG1,
CD83, RXRG, SH2B1, SPRED3, IGKV2D-40, JAK1, PLLP, GAL, NFKBIL1, CDK3, MUC1, GPX2, DNAJB2, DGKK, SPP1, KLF5, BGN, STAT1, TRPC1, LRFN3, LAMC1, PPP1R16A, DAPK2, ADRA2C, PLA2G6,
ADA, PTPN11, DCC, PTPN18, PARD3, PCDHB5, IRAK1, MAST4, PTCD2, SYT7, CASKIN2, NXF1, PLK2, PRLR, EPHA3, TSC2, ASB15, GRB10, SMAD1, MITF, CNTF, EEF1G, TRAF2, MPZL1, IRF6,
CBLC, MAP3K1, OSMR, AKAP13, TNKS, ERBB2, ACTB, ZNF622, PSMD10, PTK6, LRIG1, CENPI, DHRS2, BMPR1A, S100A14, HDAC1, AXL, ANKRD22, DNAJA1, SLIRP, TRMO, SLA, NTM, TNC, CD1D,
BAIAP3, PRKD1, JAK3, IGF1, MAPK4, ACVR1, NUAK1, FEM1B, HOXA13, WHRN, KCNQ1, MBP, CHST3, IKZF1, BMX, NDNF, TNFSF10, FGD6, PDZK1, EPHA8, CASP6, DOCK2, AMBP, TTC9B, HGF,
FGF10, CDH4, THEM6
